Organism: Homo sapiens
Source: Rat Genome Database disease ontology annotations
Evidence codes: IAGP association of genotype and phenotype

Genes annotated directly (5):
- ATRX (ATRX chromatin remodeler): IAGP from ClinVar PMID:24705251
- DICER1 (dicer 1, ribonuclease III): IAGP from ClinVar PMID:25741868
- FGFR1 (fibroblast growth factor receptor 1): IAGP from ClinVar PMID:27993330
- KRAS (KRas proto-oncogene, GTPase): IAGP from ClinVar PMID:15696205
- POT1 (protection of telomeres 1): IAGP from ClinVar PMID:25741868

Disease: high-grade astrocytoma with piloid features
An anaplastic astrocytoma that is characterized by high-grade piloid and/or glioblastoma-like histological features. It may occur anywhere in the central nervous system but most often arises in the posterior fossa.
Identifier: DOID:0081304
Parent terms: is a anaplastic astrocytoma
